Organism: Homo sapiens
Source: miEAA, miRTarBase mature

microRNAs (4):
- hsa-miR-136-5p
- hsa-miR-192-3p
- hsa-miR-3907
- hsa-miR-4716-5p

microRNA set: PILRB
